congenital disorder of glycosylation Iw
Saccharomyces cerevisiae S288C, Alliance of Genome Resources disease annotations

A congenital disorder of glycosylation I that is characterized by developmental delay, intellectual disability, failure to thrive, hypotonia and seizures and has material basis in homozygous mutation in the STT3A gene on chromosome 11q24.

Identifier: DOID:0080572
Synonyms: CDG1W; CDG Iw; CDGIw; CDG syndrome type Iw; congenital disorder of glycosylation 1w; congenital disorder of glycosylation type 1W
Parent terms: is a congenital disorder of glycosylation type I; is a autosomal recessive disease
Evidence codes: IEA electronic annotation; IMP mutant phenotype; ISS sequence or structural similarity

Associated genes (1):
- STT3 (dolichyl-diphosphooligosaccharide--protein glycosyltransferase subunit STT3): implicated, IMP PMID:34653363; ISS based on STT3A (Hsa) PMID:34653363 | implicated via orthology, IEA based on STT3A (Hsa)
